Organism: Drosophila melanogaster
Source: Gene Ontology annotations
Aspect: biological process
Evidence codes: IBA biological aspect of ancestor; IDA direct assay; IEA electronic annotation; TAS traceable author statement

Genes annotated directly (4):
- Gfat1 (Glutamine:fructose-6-phosphate aminotransferase 1): involved in, TAS PMID:35159258
- Gfat2 (Glutamine:fructose-6-phosphate aminotransferase 2): involved in, TAS PMID:35159258
- Pfk (Phosphofructokinase): involved in, IDA PMID:2935142; IEA; IBA
- Pgi (Phosphoglucose isomerase): involved in, IDA PMID:6767907

Further genes annotated to more specific terms (1):
- Mpi (Mannose phosphate isomerase)

GO term: fructose 6-phosphate metabolic process
The chemical reactions and pathways involving fructose 6-phosphate, also known as F6P. The D-enantiomer is an important intermediate in glycolysis, gluconeogenesis, and fructose metabolism.
Identifier: GO:0006002
Synonyms: fructose 6-phosphate metabolism
Parent terms: is a organophosphate metabolic process; is a carbohydrate derivative metabolic process
Child terms with annotated genes: mannose to fructose-6-phosphate catabolic process (1)
